Set: ZNF385D-AS2
Species: Homo sapiens
Database: Enrichr library lncHUB lncRNA Co-Expression
Set type: genes whose expression correlates most with the named gene across public RNA-seq samples
Resource: https://amp.pharm.mssm.edu/lnchub/

Genes (100):
- ANKRD20A1 (ankyrin repeat domain 20 family member A1)
- ANKRD20A4P (ankyrin repeat domain 20 family member A4, pseudogene)
- ANKRD36 (ankyrin repeat domain 36)
- ANKRD44 (ankyrin repeat domain 44)
- ARHGEF6 (Rac/Cdc42 guanine nucleotide exchange factor 6)
- ARID1B (AT-rich interaction domain 1B)
- ATP6V0A2 (ATPase H+ transporting V0 subunit a2)
- ATP8B4 (ATPase phospholipid transporting 8B4 (putative))
- B4GALT6 (beta-1,4-galactosyltransferase 6)
- BAHCC1 (BAH domain and coiled-coil containing 1)
- BAZ2B (bromodomain adjacent to zinc finger domain 2B)
- C6orf163 (chromosome 6 open reading frame 163)
- CCDC57 (coiled-coil domain containing 57)
- CCDC62 (coiled-coil domain containing 62)
- CD244 (CD244 molecule)
- CD38 (CD38 molecule)
- CD84 (CD84 molecule)
- CD96 (CD96 molecule)
- CDK6 (cyclin dependent kinase 6)
- CELF2 (CUGBP Elav-like family member 2)
- CERKL (CERK like autophagy regulator)
- CHST12 (carbohydrate sulfotransferase 12)
- CLEC12B (C-type lectin domain family 12 member B)
- CNTRL (centriolin)
- COL24A1 (collagen type XXIV alpha 1 chain)
- CTSW (cathepsin W)
- DOCK2 (dedicator of cytokinesis 2)
- DUXA (double homeobox A)
- GAB3 (GRB2 associated binding protein 3)
- GOLGA8R (golgin A8 family member R)
- GPR174 (G protein-coupled receptor 174)
- GPR52 (G protein-coupled receptor 52)
- GRIFIN (galectin-related inter-fiber protein)
- HSH2D (hematopoietic SH2 domain containing)
- HTR1F (5-hydroxytryptamine receptor 1F)
- ITGA4 (integrin subunit alpha 4)
- ITM2A (integral membrane protein 2A)
- KLHL33 (kelch like family member 33)
- KMT2C (lysine methyltransferase 2C)
- LPAR4 (lysophosphatidic acid receptor 4)
- LRRC28 (leucine rich repeat containing 28)
- LRTM3 (leucine rich repeat transmembrane protein 3)
- MCTP2 (multiple C2 and transmembrane domain containing 2)
- MED12L (mediator complex subunit 12L)
- MIS18BP1 (MIS18 binding protein 1)
- MPHOSPH9 (M-phase phosphoprotein 9)
- MYCBP2 (MYC binding protein 2)
- MYO18B (myosin XVIIIB)
- N4BP2 (NEDD4 binding protein 2)
- NPIPB9 (nuclear pore complex interacting protein family member B9)
- OR13C2 (olfactory receptor family 13 subfamily C member 2)
- OR13C3 (olfactory receptor family 13 subfamily C member 3)
- OR13C4 (olfactory receptor family 13 subfamily C member 4)
- OR13C5 (olfactory receptor family 13 subfamily C member 5)
- OR13C8 (olfactory receptor family 13 subfamily C member 8)
- OR13C9 (olfactory receptor family 13 subfamily C member 9)
- OR13D1 (olfactory receptor family 13 subfamily D member 1)
- OR13F1 (olfactory receptor family 13 subfamily F member 1)
- OR2AK2 (olfactory receptor family 2 subfamily AK member 2)
- OR2G2 (olfactory receptor family 2 subfamily G member 2)
- OR2G3 (olfactory receptor family 2 subfamily G member 3)
- OR2J1 (olfactory receptor family 2 subfamily J member 1)
- OR2L5 (olfactory receptor family 2 subfamily L member 5)
- OR2L8 (olfactory receptor family 2 subfamily L member 8)
- OR52H1 (olfactory receptor family 52 subfamily H member 1)
- OR52N1 (olfactory receptor family 52 subfamily N member 1)
- OR52N5 (olfactory receptor family 52 subfamily N member 5)
- OR56B1 (olfactory receptor family 56 subfamily B member 1)
- OR5B21 (olfactory receptor family 5 subfamily B member 21)
- PARP8 (poly(ADP-ribose) polymerase family member 8)
- PDE7A (phosphodiesterase 7A)
- PPIP5K2 (diphosphoinositol pentakisphosphate kinase 2)
- PRR23E (PRR23 family member E)
- PTEN (phosphatase and tensin homolog)
- S100Z (S100 calcium binding protein Z)
- SEPTIN6 (septin 6)
- SHPRH (SNF2 histone linker PHD RING helicase)
- SPDYE17 (speedy/RINGO cell cycle regulator family member E17)
- SPDYE8 (speedy/RINGO cell cycle regulator family member E8)
- SPDYE9 (speedy/RINGO cell cycle regulator family member E9)
- SUMO4 (small ubiquitin like modifier 4)
- TAMM41 (TAM41 mitochondrial translocator assembly and maintenance homolog)
- TAS2R10 (taste 2 receptor member 10)
- TAS2R13 (taste 2 receptor member 13)
- TAS2R19 (taste 2 receptor member 19)
- TAS2R20 (taste 2 receptor member 20)
- TAS2R30 (taste 2 receptor member 30)
- TAS2R31 (taste 2 receptor member 31)
- TAS2R41 (taste 2 receptor member 41)
- TAS2R43 (taste 2 receptor member 43)
- TAS2R46 (taste 2 receptor member 46)
- TAS2R50 (taste 2 receptor member 50)
- TAS2R9 (taste 2 receptor member 9)
- TEC (tec protein tyrosine kinase)
- TSPAN16 (tetraspanin 16)
- TUT4 (terminal uridylyl transferase 4)
- VPS13C (vacuolar protein sorting 13 homolog C)
- ZNF141 (zinc finger protein 141)
- ZNF66 (zinc finger protein 66)
- ZNF852 (zinc finger protein 852)
